Brain - Cerebellar Hemisphere Female 50-59
Homo sapiens, Enrichr library GTEx Tissues V8 2023

Set type: genes expressed above or below average in a tissue or tissue sample
Resource: https://gtexportal.org/home/

Up-regulated or higher (100):
- PRR35 (proline rich 35)
- CA10 (carbonic anhydrase 10 (inactive))
- PLGLB1 (plasminogen like B1)
- RAB26 (RAB26, member RAS oncogene family)
- FGF17 (fibroblast growth factor 17)
- RAB37 (RAB37, member RAS oncogene family)
- GALNT9 (polypeptide N-acetylgalactosaminyltransferase 9)
- SLC22A31 (solute carrier family 22 member 31)
- MTCL2 (microtubule crosslinking factor 2)
- GABRA6 (gamma-aminobutyric acid type A receptor subunit alpha6)
- CBLN3 (cerebellin 3 precursor)
- TFAP2E (transcription factor AP-2 epsilon)
- NEUROD2 (neuronal differentiation 2)
- CACNA1A (calcium voltage-gated channel subunit alpha1 A)
- NPIPA2 (nuclear pore complex interacting protein family member A2)
- ZIC2 (Zic family zinc finger 2)
- PPFIA4 (PPFI scaffold protein A4)
- MDGA1 (MAM domain containing glycosylphosphatidylinositol anchor 1)
- NEUROD1 (neuronal differentiation 1)
- XKR7 (XK related 7)
- PAX6 (paired box 6)
- TIAM1 (TIAM Rac1 associated GEF 1)
- CERS5 (ceramide synthase 5)
- SLC6A7 (solute carrier family 6 member 7)
- KCNK9 (potassium two pore domain channel subfamily K member 9)
- MTCL1 (microtubule crosslinking factor 1)
- SHISA8 (shisa family member 8)
- NRXN3 (neurexin 3)
- PPIAL4C (peptidylprolyl isomerase A like 4C)
- SLC35F4 (solute carrier family 35 member F4)
- VSX1 (visual system homeobox 1)
- TMEM178A (transmembrane protein 178A)
- SLC8A2 (solute carrier family 8 member A2)
- NPAS4 (neuronal PAS domain protein 4)
- LHX1 (LIM homeobox 1)
- UBAP1L (ubiquitin associated protein 1 like)
- EGR4 (early growth response 4)
- EN2 (engrailed homeobox 2)
- SRGAP2 (SLIT-ROBO Rho GTPase activating protein 2)
- ALS2 (alsin Rho guanine nucleotide exchange factor ALS2)
- FGF3 (fibroblast growth factor 3)
- TRIM11 (tripartite motif containing 11)
- ACAP3 (ArfGAP with coiled-coil, ankyrin repeat and PH domains 3)
- BARHL2 (BarH like homeobox 2)
- RIT2 (Ras like without CAAX 2)
- NKX6-3 (NK6 homeobox 3)
- ZNF30 (zinc finger protein 30)
- ZBTB18 (zinc finger and BTB domain containing 18)
- TRIM67 (tripartite motif containing 67)
- GCSAML (germinal center associated signaling and motility like)
- CBLN1 (cerebellin 1 precursor)
- ZIC5 (Zic family zinc finger 5)
- UNCX (UNC homeobox)
- CHN2 (chimerin 2)
- CKMT1B (creatine kinase, mitochondrial 1B)
- FSTL5 (follistatin like 5)
- RELN (reelin)
- CDH22 (cadherin 22)
- NREP (neuronal regeneration related protein)
- PTH2 (parathyroid hormone 2)
- CDH15 (cadherin 15)
- BRICD5 (BRICHOS domain containing 5)
- GABRD (gamma-aminobutyric acid type A receptor subunit delta)
- KCNAB3 (potassium voltage-gated channel subfamily A regulatory beta subunit 3)
- TUBA8 (tubulin alpha 8)
- WFIKKN1 (WAP, follistatin/kazal, immunoglobulin, kunitz and netrin domain containing 1)
- RGS11 (regulator of G protein signaling 11)
- OTX2 (orthodenticle homeobox 2)
- MYT1 (myelin transcription factor 1)
- FAM131C (family with sequence similarity 131 member C)
- TNFRSF25 (TNF receptor superfamily member 25)
- SHF (Src homology 2 domain containing F)
- GRM4 (glutamate metabotropic receptor 4)
- TAS2R4 (taste 2 receptor member 4)
- POLB (DNA polymerase beta)
- KCNC1 (potassium voltage-gated channel subfamily C member 1)
- NBPF20 (NBPF member 20)
- CNPY1 (canopy FGF signaling regulator 1)
- ETV1 (ETS variant transcription factor 1)
- IGLON5 (IgLON family member 5)
- RBFOX3 (RNA binding fox-1 homolog 3)
- TMEM266 (transmembrane protein 266)
- TMEM145 (transmembrane protein 145)
- GPR83 (G protein-coupled receptor 83)
- VAX2 (ventral anterior homeobox 2)
- ZIC4 (Zic family zinc finger 4)
- GRIN2C (glutamate ionotropic receptor NMDA type subunit 2C)
- NRXN2 (neurexin 2)
- SRRM4 (serine/arginine repetitive matrix 4)
- TMC2 (transmembrane channel like 2)
- GRIK2 (glutamate ionotropic receptor kainate type subunit 2)
- YPEL4 (yippee like 4)
- ZIC1 (Zic family zinc finger 1)
- ANKRD18B (ankyrin repeat domain 18B)
- CRTAM (cytotoxic and regulatory T cell molecule)
- SRRM3 (serine/arginine repetitive matrix 3)
- BARHL1 (BarH like homeobox 1)
- PKIB (cAMP-dependent protein kinase inhibitor beta)
- TLX3 (T cell leukemia homeobox 3)
- DISP2 (dispatched RND transporter family member 2)
